Carpal Tunnel Syndrome
Homo sapiens, DisGeNET, all sources

UMLS: C0007286
Class: Disease or Syndrome

Score 0.3 or more (1):
- TTR (transthyretin)

Score 0.1 to 0.3 (10):
- AOC1 (amine oxidase copper containing 1)
- AEBP1 (AE binding protein 1)
- EFEMP1 (EGF-like fibulin extracellular matrix protein 1)
- LTBP1 (latent transforming growth factor beta binding protein 1)
- SMAD6 (SMAD family member 6)
- UMPS (uridine monophosphate synthetase)
- HCP5 (HLA complex P5)
- TTLL5 (tubulin tyrosine ligase like 5)
- ADAMTS10 (ADAM metallopeptidase with thrombospondin type 1 motif 10)
- ADAMTS17 (ADAM metallopeptidase with thrombospondin type 1 motif 17)

Score below 0.1, mostly text-mined (76):
- B2M (beta-2-microglobulin)
- PMP22 (peripheral myelin protein 22)
- COL5A1 (collagen type V alpha 1 chain)
- CCN2 (cellular communication network factor 2)
- CYP19A1 (cytochrome P450 family 19 subfamily A member 1)
- GSTT1 (glutathione S-transferase theta 1)
- IL1B (interleukin 1 beta)
- PSMD9 (proteasome 26S subunit, non-ATPase 9)
- ACAN (aggrecan)
- AKT1 (AKT serine/threonine kinase 1)
- ALB (albumin)
- ABCD1 (ATP binding cassette subfamily D member 1)
- AMH (anti-Mullerian hormone)
- BGN (biglycan)
- CALCR (calcitonin receptor)
- CASP8 (caspase 8)
- CECR (cat eye syndrome chromosome region)
- ERCC8 (ERCC excision repair 8, CSA ubiquitin ligase complex subunit)
- COL11A1 (collagen type XI alpha 1 chain)
- COMT (catechol-O-methyltransferase)
- CSH1 (chorionic somatomammotropin hormone 1)
- CSH2 (chorionic somatomammotropin hormone 2)
- ACE (angiotensin I converting enzyme)
- ELK3 (ETS transcription factor ELK3)
- EPHB1 (EPH receptor B1)
- ESR1 (estrogen receptor 1)
- FAP (fibroblast activation protein alpha)
- GHR (growth hormone receptor)
- GSTM1 (glutathione S-transferase mu 1)
- GSTP1 (glutathione S-transferase pi 1)
- HLA-DPA1 (major histocompatibility complex, class II, DP alpha 1)
- HLA-DPB1 (major histocompatibility complex, class II, DP beta 1)
- HLA-DRB3 (major histocompatibility complex, class II, DR beta 3)
- HSPA9 (heat shock protein family A (Hsp70) member 9)
- TNC (tenascin C)
- IGF1 (insulin like growth factor 1)
- IL1RN (interleukin 1 receptor antagonist)
- IL6R (interleukin 6 receptor)
- MIP (major intrinsic protein of lens fiber)
- MMP1 (matrix metallopeptidase 1)
- MMP3 (matrix metallopeptidase 3)
- MMP9 (matrix metallopeptidase 9)
- MMP10 (matrix metallopeptidase 10)
- MPZ (myelin protein zero)
- MT-CO2 (mitochondrially encoded cytochrome c oxidase II)
- NDUFB2 (NADH:ubiquinone oxidoreductase subunit B2)
- NT5E (5'-nucleotidase ecto)
- OLR1 (oxidized low density lipoprotein receptor 1)
- SERPINE1 (serpin family E member 1)
- PDGFRA (platelet derived growth factor receptor alpha)
- PDGFRB (platelet derived growth factor receptor beta)
- PGR (progesterone receptor)
- MAPK3 (mitogen-activated protein kinase 3)
- PTGS2 (prostaglandin-endoperoxide synthase 2)
- ROS1 (ROS proto-oncogene 1, receptor tyrosine kinase)
- CCL2 (C-C motif chemokine ligand 2)
- SEMG1 (semenogelin 1)
- SLC6A2 (solute carrier family 6 member 2)
- SULT1A3 (sulfotransferase family 1A member 3)
- TGFB1 (transforming growth factor beta 1)
- TGFBR1 (transforming growth factor beta receptor 1)
- VDR (vitamin D receptor)
- VEGFA (vascular endothelial growth factor A)
- HDAC4 (histone deacetylase 4)
- ADAMTS5 (ADAM metallopeptidase with thrombospondin type 1 motif 5)
- INTU (inturned planar cell polarity protein)
- HPGDS (hematopoietic prostaglandin D synthase)
- SEMA5B (semaphorin 5B)
- CHPT1 (choline phosphotransferase 1)
- DHDDS (dehydrodolichyl diphosphate synthase subunit)
- SLCO6A1 (solute carrier organic anion transporter family member 6A1)
- GSTK1 (glutathione S-transferase kappa 1)
- MIR106A (microRNA 106a)
- SULT1A4 (sulfotransferase family 1A member 4)
- SLX1A-SULT1A3 (SLX1A-SULT1A3 readthrough (NMD candidate))
- MTCO2P12 (MT-CO2 pseudogene 12)
